Organism: Homo sapiens
Source: ChEA3 tissue library, skin
Content: genes co-expressed with the factor in samples of this tissue

Co-expressed genes (299):
UNC80, ERVW-1, ZNF670-ZNF695, CCDC125, RP11-124L9.2, SNX18P3, MYORG, SUCLG2P4, AL023806.1, CCDC144NL, GADL1, CCDC144BP, RP11-574M7.1, CMSS1, GOLGA2P11, POTEI, STK33, TPTE, AKAP8P1, NBPF5P, SUCLA2P2, OR8G2P, OR8D1, OR8D2, CTD-2269E23.3,
TIGD1, RP11-335E8.1, OR8B2, OR52D1, OR51B6, MYH4, OR8B8, BAGE2, SHISA9, OR51Q1, GS1-600G8.4, OR51M1, ATXN3L, AC000374.1, MED15P7, OR10D3, OR51I2, RP11-601H16.1, AC104389.31, OR51I1, RP11-42L13.3, MYH13, RP13-492C18.2, SOX5, OR8B4,
RP11-299H22.3, AC073091.2, RP11-536C10.10, OR8X1P, OR8B10P, OR8B6P, PES1P1, SRSF1P1, TRPM3, OR51J1, POTEG, NFYAP1, OR51B8P, AACSP1, EIF3FP1, RP11-467M13.3, GTF2IP13, POTEE, MYH1, MED15P1, OR8G3, B4GALNT2, RYR2, OR51B3P, RP11-275A14.1,
OR8A2P, PCDHA3, TEX9, AC009310.1, AC008072.1, OR8G1, FAR2P4, BX004987.1, OR8C1P, PCDHA8, ANKRD30A, OGT, OR51B2, RGPD2, SPATA31C2, TUFMP1, KYNU, FAR2P1, NF1P8, CYB5R4, NF1P6, TMTC2, RP11-419C19.3, VN1R53P, RPL32P14,
SYTL5, GRAMD4P2, RP11-345K9.3, FAM241A, RP11-419C19.1, TMPRSS5, CENPIP1, FGF13, BIRC6, OR51A10P, RP11-262H14.5, RP11-848G14.5, CTD-2269E23.2, ACP6, DUXAP9, SALL4P1, PMPCAP1, POTEB, WTIP, WI2-88277B6.1, TTC34, ALK, MORC4, OR8B9P, SLITRK5,
MTAP, WDR27, RP11-536C10.26, FAR2P2, CAPS2, LA16C-3G11.7, MZF1, MS4A13, PCDHA2, ROCK1P1, OR3D1P, PPFIBP1, RPP40P1, AC136616.1, SMG1P5, RP11-702C7.1, EPHA3, SNX18P12, BMS1P22, PHB2, RP11-1415C14.3, COL19A1, DPY19L3, ZNF471, OR8Q1P,
THADA, RP11-697E23.1, USP34, TBX10, CTB-118P15.3, NSUN5P1, MTCO1P1, AC104057.1, GRM8, BX072566.1, SLC25A24P1, RP11-378I6.3, OR8B1P, SPICE1, PCDHA7, ACTBL2, AGMO, SHROOM4, AP000769.1, HERC2P2, MTRFR, RP11-454P7.3, RP11-378I6.2, DNM1, SLC5A3,
SLC6A10P, RP11-667F9.1, MEOX2, AC104073.1, GOLGA2P5, WASH5P, UGGT2, MMP16, POLR2J2, NOPCHAP1, PHF2P2, ZNF519, GAMTP2, FOXR2, MYSM1, DPPA3P3, CTD-2134P3.2, ABCC9, GOLGA8A, CHD6, DYNC2H1, NUP58P1, RP11-1023L17.2, INTS4P2, RAC1P9,
CLN5, INTS4, DNHD1, RP11-498E11.2, ATP8A2P1, GRIA2, TUBB8P1, ALG11, KIAA1328, EYA4, IGFL4, AC002075.3, OR51K1P, SSX6P, NR2C2, SORCS1, SFMBT2, PDE3A, AL356585.1, AL356585.2, NBPF4, INTS4P1, NAIP, BICD1, AC000362.1,
RP13-146A14.1, DMRTA1, POTEH, OR13G1, APOL4, RP11-366M4.14, TAS2R3, PCDHA10, SLC26A2, CLPSL1, PCDHA4, TXNL1P1, VWA8, TTC7B, ANKRD18A, ABCC6P1, HELB, BOD1L1, AL050303.11, OR51B5, OR6L2P, ATXN3, UBR4, AP000705.6, RP11-419L9.1,
RP11-381O7.3, DOCK4, INO80C, KLRD1, DNM3, PARP15, TFAP2B, PCSK5, KCNV2, RP11-746P2.3, ERBB3, COA1, NEGR1, AL589743.1, NTN3, SZT2, ADGRV1, DCAF8, TMEM161B, SLC16A6P1, FAM186B, ANKRD20A19P, KMT2C, UHRF2, RP11-373A6.1,
INTS3, SCART1, TET1P1, ATR, ADAM22, NUTM2D, URB1, ZNF608, NFX1, MOCOS, RP11-236F9.2, RBM39, FP325317.1, CREBZF, ZC3H11D, VENTXP3, HERC2P4, NKTR, SFT2D2, ZNF562, KRT8P4, OOSP2, CYCSP41, CHRM3

Transcription factor: FOXD4L5 (forkhead box D4 like 5)
